Organism: Gallus gallus
Source: Gene Ontology annotations
Aspect: molecular function
Evidence codes: IBA biological aspect of ancestor; IEA electronic annotation

Genes annotated directly (1):
- PAICS: enables, IEA; IBA

GO term: phosphoribosylaminoimidazolesuccinocarboxamide synthase activity
Catalysis of the reaction: 5-amino-1-(5-phospho-D-ribosyl)imidazole-4-carboxylate + L-aspartate + ATP = (2S)-2-[5-amino-1-(5-phospho-beta-D-ribosyl)imidazole-4-carboxamido]succinate + ADP + 2 H+ + phosphate.
Identifier: GO:0004639
Parent terms: is a acid-amino acid ligase activity
